# Seckel syndrome

Organism: Danio rerio
Source: Alliance of Genome Resources disease annotations
Evidence codes: IEA electronic annotation; TAS traceable author statement

A syndrome characterized by intrauterine growth retardation and postnatal dwarfism with microcephaly and intellectual disability.

Associated genes (11):
- dna2 (DNA replication helicase/nuclease 2): implicated via orthology, IEA based on DNA2 (Sce)
- cdk5rap2 (CDK5 regulatory subunit associated protein 2): implicated via orthology, IEA based on CDK5RAP2 (Hsa)
- nin (ninein (GSK3B interacting protein)): implicated via orthology, IEA based on Nin (Dme)
- cpap (centrosome assembly and centriole elongation protein): implicated via orthology, IEA based on Cpap (Mmu)
- ninl (ninein-like): implicated via orthology, IEA based on Nin (Dme)
- atrip (ATR interacting protein): implicated via orthology, IEA based on Atrip (Mmu)
- cep63 (centrosomal protein 63): implicated via orthology, IEA based on Cep63 (Mmu)
- cep295 (centrosomal protein 295): implicated via orthology, IEA based on CEP295 (Hsa)
- wdr4 (WD repeat domain 4): implicated via orthology, IEA based on TRM82 (Sce)
- cenpt (centromere protein T): implicated, TAS PMID:29228025
- atr (ATR checkpoint kinase): implicated via orthology, IEA based on Atr (Mmu), MEC1 (Sce)

Further genes annotated to more specific terms (4):
rbbp8, cep152, traip, nsmce2

Identifier: DOID:0050569
Synonyms: bird-headed dwarfism; Harper's syndrome; microcephalic primordial dwarfism; SCKL; Virchow-Seckel dwarfism
Parent terms: is a autosomal recessive disease; is a syndrome; is a Multiple Abnormalities
Child terms with annotated genes: Seckel syndrome 9 (1); Seckel syndrome 6 (1); Seckel syndrome 1 (1); Seckel syndrome 10 (1); Seckel syndrome 8 (1); Seckel syndrome 4 (1); Seckel syndrome 7 (1); Seckel syndrome 5 (1); Seckel syndrome 2 (1)
